Disease: exudative vitreoretinopathy 7
Species: Homo sapiens
Database: GenCC gene-disease validity submissions
Identifier: MONDO:0033123

Genes (1):
- CTNNB1 (catenin beta 1): moderate (autosomal dominant, Ambry Genetics); strong (autosomal dominant, Labcorp Genetics (formerly Invitae)) PMID:28575650 PMID:30640974
